col6a3
Homo sapiens, Harmonizome dataset GeneRIF Biological Term Annotations

collagen, type VI, alpha 3. This gene encodes the alpha-3 chain, one of the three alpha chains of type VI collagen, a beaded filament collagen found in most connective tissues. The alpha-3 chain of type VI collagen is much larger than the alpha-1 and -2 chains. This difference in size is largely due to an increase in the number of subdomains, similar to von Willebrand Factor type A domains, that are found in the amino terminal globular domain of all the alpha chains. These domains have been shown to bind extracellular matrix proteins, an interaction that explains the importance of this collagen in organizing matrix components. Mutations in the type VI collagen genes are associated with Bethlem myopathy, a rare autosomal dominant proximal myopathy with early childhood onset. Mutations in this gene are also a cause of Ullrich congenital muscular dystrophy, also referred to as Ullrich scleroatonic muscular dystrophy, an autosomal recessive congenital myopathy that is more severe than Bethlem myopathy. Multiple transcript variants have been identified, but the full-length nature of only some of these variants has been described. [provided by RefSeq, Jun 2009] (NCBI Entrez Gene Database, 1293)

Set type: biological term
Association: gene-biological term associations from literature-supported statements describing functions of genes
Measurement: association by literature curation

Genes (7):
COL4A1, COL4A2, COL6A1, COL6A2, COL6A3, CSF1, IRS1
